GNE myopathy
Mus musculus, Alliance of Genome Resources disease annotations

A myopathy that is characterized by progressive skeletal muscle atrophy, distal muscle weakness and bilateral foot drop caused by weakness of the anterior tibialis muscles with onset in early adulthood, and that has material basis in mutations in the GNE gene which encodes the rate-limiting enzyme of sialic acid biosynthesis.

Identifier: DOID:0080718
Synonyms: distal myopathy, Nonaka type; DMRV; IBM2; inclusion body myopathy 2; inclusion body myopathy 2, autosomal recessive; inclusion body myopathy, autosomal recessive
Parent terms: is a autosomal recessive disease; is a distal myopathy; is a inclusion body myositis
Evidence codes: IEA electronic annotation

Associated genes (1):
- Gne (glucosamine (UDP-N-acetyl)-2-epimerase/N-acetylmannosamine kinase): implicated via orthology, IEA based on GNE (Hsa), gne (Dre)
